GO term: ankyrin binding
Species: Gallus gallus
Database: Gene Ontology annotations
Description: Binding to ankyrin, a 200 kDa cytoskeletal protein that attaches other cytoskeletal proteins to integral membrane proteins.
Identifier: GO:0030506
Parent terms: is a cytoskeletal protein binding
Aspect: molecular function
Evidence codes: IBA biological aspect of ancestor; IEA electronic annotation; ISS sequence or structural similarity

Genes annotated directly (2):
- LOC107050955 (plectin-like): enables, IBA
- NRCAM (neuronal cell adhesion molecule): enables, IEA; ISS

Genes annotated directly: enables, IEA (13):
A0A8V0ZG70 CACNA1D CDH1 KCNJ11 KCNQ2 OBSCN PTPRC RHAG RHBG RHCG SLC4A1 SPTB SPTBN1
